# increased cellular sterol level

Organism: Schizosaccharomyces pombe
Source: PomBase single-locus phenotype annotations

A cell phenotype observed in the vegetative growth phase of the life cycle in which the amount of a sterol measured in a cell is higher than normal. A sterol is any natural product derived from the steroid skeleton and containing a hydroxy group in the 3 position, closely related to cholestan-3-ol.

Genes whose perturbation gives this phenotype (1):
- cwh43 (glycosylceramide biosynthesis protein): cwh43-G753R (amino_acid_mutation, Not assayed or wild type, Other) PMID:30072439

Further genes annotated to more specific terms (8):
apl3, erg25, erg4, erg6, hhp2, mga2, php3, spo9

Identifier: FYPO:0002327
Synonyms: increased cellular sterol level during vegetative growth; increased sterol level
Parent terms: is a increased level of substance in cell during vegetative growth; is a altered cellular sterol level
Child terms with annotated genes: increased cellular ergosterol level (6); increased cellular lanosterol level (1); increased cellular ergosta-5,7,22,24(28)-tetraen-3beta-ol level (1)
